# exudative vitreoretinopathy 5

Organism: Homo sapiens
Source: GenCC gene-disease validity submissions

Genes (1):
- TSPAN12 (tetraspanin 12): strong (autosomal dominant, Ambry Genetics); strong (autosomal dominant, Labcorp Genetics (formerly Invitae)) PMID:20159112 PMID:20301326; definitive (autosomal dominant, G2P) PMID:20159111 PMID:20159112; strong (autosomal dominant, PanelApp Australia) PMID:20159111 PMID:20159112

Identifier: MONDO:0013218
